Organism: Caenorhabditis elegans
Source: Gene Ontology annotations
Aspect: biological process
Evidence codes: IBA biological aspect of ancestor; IGI genetic interaction; IMP mutant phenotype

Genes annotated directly (7):
- nsy-1 (Mitogen-activated protein kinase kinase kinase nsy-1;mitogen-activated protein kinase kinase kinase): involved in, IMP PMID:10571181
- vab-3 (Paired box protein 6 homolog): involved in, IMP PMID:7659160
- aph-1 (Gamma-secretase subunit aph-1): involved in, IGI with sel-12 PMID:12110170
- pen-2 (Gamma-secretase subunit pen-2): involved in, IGI with sel-12 PMID:12110170
- egl-46 (Transcription factor egl-46): involved in, IMP PMID:8187641
- mab-21 (Protein male abnormal 21): involved in, IMP PMID:8582275
- cfi-1 (AT-rich interactive domain-containing protein cfi-1): involved in, IMP PMID:11959845

Genes annotated directly: involved in, IBA (17):
- lin-44 (Abnormal cell lineage protein 44)
- mom-2 (Protein mom-2)
- elt-1 (GATA-type domain-containing protein;Transcription factor elt-1)
- cwn-2 (Protein Wnt-2)
- elt-7 (Transcription factor elt-7)
- elt-6 (Transcription factor elt-6)
- end-1 (GATA-type domain-containing protein)
- cwn-1 (Protein Wnt-1)
- egl-18 (Putative transcription factor egl-18)
- egl-13 (HMG box domain-containing protein;Transcription factor egl-13)
- end-3 (GATA-type domain-containing protein)
- med-2 (GATA-type domain-containing protein)
- egl-20 (Protein Wnt)
- elt-2 (Transcription factor elt-2)
- elt-3 (Transcription factor elt-3)
- med-1 (GATA-type domain-containing protein)
- blmp-1 (B lymphocyte-induced maturation protein 1 homolog)

Further genes annotated to more specific terms (175):
adm-4, aha-1, aph-2, apr-1, apx-1, ast-1, atx-2, bar-1, bed-3, bet-1, bnc-1, cam-1, ceh-12, ceh-16, ceh-20, ceh-22, ceh-34, ceh-36, ceh-37, ceh-51, chd-3, cnt-2, cpg-24, dep-1, die-1,
dmd-3, drag-1, dsh-2, dsl-1, dsl-2, dsl-3, dsl-5, dsl-6, dsl-7, ect-2, egl-27, egl-38, egl-44, egl-5, eor-1, eya-1, fax-1, fkh-2, fog-3, fos-1, fozi-1, gld-1, glp-1, ham-1, ham-2,
hlh-14, hlh-2, hlh-34, hlh-8, hmg-1.2, hpl-2, ksr-1, lag-1, lag-2, let-23, let-381, let-60, let-765, lim-4, lim-7, lin-11, lin-12, lin-18, lin-22, lin-25, lin-28, lin-29, lin-32, lin-41, lin-45,
lin-49, lin-53, lin-59, lip-1, lit-1, lsy-12, lsy-13, lsy-2, mab-23, mab-9, mbk-2, mdt-29, mes-1, met-2, mex-3, mig-14, mig-32, mig-5, mls-1, mom-1, mom-4, mom-5, mop-25.2, mys-1, mys-2,
nmy-2, osm-11, pag-3, pal-1, par-1, par-4, par-5, pat-2, pat-3, pax-3, pha-2, pha-4, pie-1, pig-1, pop-1, pos-1, rba-1, ref-1, ref-2, rga-3, rnp-1, scrt-1, sea-1, sel-12, sel-7,
sem-2, sem-4, sin-3, skn-1, sop-2, sor-3, sox-2, spat-3, sptf-3, src-1, strd-1, sup-17, sys-1, tap-1, tbx-11, tbx-2, tbx-30, tbx-31, tbx-32, tbx-33, tbx-34, tbx-35, tbx-36, tbx-37, tbx-38,
tbx-39, tbx-40, tbx-41, tbx-42, tbx-43, tbx-7, tbx-8, tbx-9, tir-1, tln-1, ttx-1, unc-3, unc-4, unc-42, unc-55, unc-62, unc-86, utx-1, vab-7, vrk-1, wrm-1, Y41D4B.6, zag-1, ztf-11, ztf-6

GO term: cell fate commitment
The cellular developmental process by which a cell establishes the intrinsic character of a cell or tissue region irreversibly committing it to a particular fate.
Identifier: GO:0045165
Parent terms: is a cellular developmental process; part of cell differentiation
Child terms with annotated genes: cell fate specification (157); cell fate determination (32); neuroblast fate commitment (5); glial cell fate commitment (1); muscle cell fate commitment (8); cell-cell signaling involved in cell fate commitment (3); oocyte fate commitment (1); myoblast fate commitment (2); neuron fate commitment (31); stem cell fate commitment (1); asymmetric neuroblast division (13); cell fate commitment involved in pattern specification (7); cell fate commitment involved in formation of primary germ layer (33); vulval cell fate commitment (13)
